Organism: Homo sapiens
Source: Enrichr library DSigDB
Set type: genes related to a drug: targets, kinase assay hits, perturbation signatures and literature links
Resource: http://tanlab.ucdenver.edu/DSigDB/DSigDBv1.0/

Genes (13):
ALB, ALPG, ALPL, EHMT2, F2, GAA, GFER, GSTO1, KDM4E, POLI, POLK, PTGS1, RACGAP1

Gene list: (-)-Epicatechin TTD 00000019
